Cell type: lateral root, root
Species: Oryza sativa
Database: Plant Cell Marker DataBase
Plant Ontology: PO:0020121
Tissue: root

Markers, bulk rna-seq evidence (838):
GATA15, LOC107275254, LOC107276048, LOC107276549, LOC107276851, LOC107276884, LOC107278284, LOC107278554, LOC107278706, LOC107278728, LOC112936018, LOC112936046, LOC112936104, LOC136351129, LOC4324039, LOC4324077, LOC4324116, LOC4324202, LOC4324278, LOC4324288, LOC4324295, LOC4324315, LOC4324330, LOC4324369, LOC4324441,
LOC4324444, LOC4324495, LOC4324504, LOC4324512, LOC4324526, LOC4324552, LOC4324553, LOC4324610, LOC4324639, LOC4324643, LOC4324661, LOC4324671, LOC4324697, LOC4324775, LOC4324777, LOC4324787, LOC4324814, LOC4324844, LOC4324863, LOC4325027, LOC4325067, LOC4325095, LOC4325329, LOC4325333, LOC4325354,
LOC4325375, LOC4325382, LOC4325427, LOC4325458, LOC4325520, LOC4325563, LOC4325564, LOC4325617, LOC4325636, LOC4325688, LOC4325780, LOC4325808, LOC4325837, LOC4325841, LOC4325892, LOC4325938, LOC4325976, LOC4326022, LOC4326361, LOC4326391, LOC4326394, LOC4326401, LOC4326437, LOC4326457, LOC4326464,
LOC4326499, LOC4326500, LOC4326528, LOC4326530, LOC4326551, LOC4326582, LOC4326609, LOC4326622, LOC4326686, LOC4326725, LOC4326729, LOC4326730, LOC4326731, LOC4326795, LOC4326828, LOC4326909, LOC4326939, LOC4326993, LOC4327004, LOC4327008, LOC4327028, LOC4327048, LOC4327090, LOC4327092, LOC4327108,
LOC4327143, LOC4327164, LOC4327176, LOC4327218, LOC4327286, LOC4327340, LOC4327368, LOC4327374, LOC4327391, LOC4327414, LOC4327502, LOC4327518, LOC4327581, LOC4327587, LOC4327616, LOC4327647, LOC4327666, LOC4327671, LOC4327673, LOC4327686, LOC4327702, LOC4327795, LOC4327810, LOC4327862, LOC4327927,
LOC4327999, LOC4328001, LOC4328005, LOC4328016, LOC4328121, LOC4328133, LOC4328141, LOC4328148, LOC4328187, LOC4328192, LOC4328224, LOC4328315, LOC4328368, LOC4328392, LOC4328427, LOC4328461, LOC4328481, LOC4328493, LOC4328555, LOC4328666, LOC4328667, LOC4328692, LOC4328797, LOC4328872, LOC4328900,
LOC4328914, LOC4328927, LOC4329042, LOC4329135, LOC4329381, LOC4329481, LOC4329493, LOC4329529, LOC4329540, LOC4329561, LOC4329586, LOC4329601, LOC4329660, LOC4329664, LOC4329742, LOC4329757, LOC4329795, LOC4329797, LOC4329830, LOC4329832, LOC4329834, LOC4329846, LOC4329902, LOC4329955, LOC4329957,
LOC4329972, LOC4329975, LOC4330000, LOC4330088, LOC4330136, LOC4330163, LOC4330169, LOC4330262, LOC4330271, LOC4330297, LOC4330341, LOC4330388, LOC4330409, LOC4330424, LOC4330465, LOC4330512, LOC4330531, LOC4330539, LOC4330540, LOC4330548, LOC4330585, LOC4330654, LOC4330706, LOC4330740, LOC4330925,
LOC4331029, LOC4331045, LOC4331061, LOC4331062, LOC4331135, LOC4331150, LOC4331159, LOC4331176, LOC4331181, LOC4331234, LOC4331236, LOC4331241, LOC4331246, LOC4331251, LOC4331258, LOC4331261, LOC4331315, LOC4331322, LOC4331456, LOC4331459, LOC4331554, LOC4331597, LOC4331600, LOC4331635, LOC4331637,
LOC4331642, LOC4331644, LOC4331702, LOC4331735, LOC4331786, LOC4331789, LOC4331810, LOC4331811, LOC4331812, LOC4331836, LOC4331940, LOC4331958, LOC4331993, LOC4332052, LOC4332081, LOC4332089, LOC4332097, LOC4332229, LOC4332230, LOC4332261, LOC4332294, LOC4332343, LOC4332435, LOC4332526, LOC4332531,
LOC4332537, LOC4332545, LOC4332546, LOC4332570, LOC4332585, LOC4332589, LOC4332635, LOC4332645, LOC4332648, LOC4332657, LOC4332742, LOC4332756, LOC4332761, LOC4332784, LOC4332836, LOC4332840, LOC4332841, LOC4332842, LOC4332851, LOC4332935, LOC4332954, LOC4333019, LOC4333062, LOC4333082, LOC4333092,
LOC4333148, LOC4333150, LOC4333306, LOC4333308, LOC4333309, LOC4333349, LOC4333574, LOC4333580, LOC4333612, LOC4333677, LOC4333686, LOC4333694, LOC4333695, LOC4333750, LOC4333767, LOC4333814, LOC4333842, LOC4333851, LOC4333869, LOC4333890, LOC4333943, LOC4333948, LOC4333957, LOC4333961, LOC4333964,
LOC4333981, LOC4333990, LOC4334064, LOC4334071, LOC4334088, LOC4334094, LOC4334154, LOC4334157, LOC4334174, LOC4334190, LOC4334192, LOC4334291, LOC4334311, LOC4334351, LOC4334422, LOC4334490, LOC4334493, LOC4334511, LOC4334521, LOC4334526, LOC4334555, LOC4334564, LOC4334598, LOC4334682, LOC4334685,
LOC4334736, LOC4334788, LOC4334825, LOC4334953, LOC4334968, LOC4335013, LOC4335086, LOC4335115, LOC4335144, LOC4335317, LOC4335334, LOC4335390, LOC4335392, LOC4335406, LOC4335485, LOC4335533, LOC4335539, LOC4335710, LOC4335845, LOC4335899, LOC4335911, LOC4335918, LOC4335968, LOC4336006, LOC4336021,
LOC4336026, LOC4336046, LOC4336056, LOC4336067, LOC4336071, LOC4336122, LOC4336129, LOC4336215, LOC4336373, LOC4336380, LOC4336406, LOC4336490, LOC4336513, LOC4336515, LOC4336705, LOC4336706, LOC4336727, LOC4336730, LOC4336814, LOC4336816, LOC4336850, LOC4336914, LOC4336929, LOC4336930, LOC4337028,
LOC4337032, LOC4337088, LOC4337101, LOC4337104, LOC4337126, LOC4337173, LOC4337174, LOC4337221, LOC4337245, LOC4337257, LOC4337331, LOC4337354, LOC4337355, LOC4337373, LOC4337384, LOC4337396, LOC4337449, LOC4337490, LOC4337533, LOC4337579, LOC4337594, LOC4337598, LOC4337607, LOC4337649, LOC4337660,
LOC4337920, LOC4337960, LOC4338072, LOC4338082, LOC4338094, LOC4338100, LOC4338117, LOC4338119, LOC4338257, LOC4338281, LOC4338325, LOC4338474, LOC4338480, LOC4338501, LOC4338508, LOC4338539, LOC4338555, LOC4338559, LOC4338564, LOC4338669, LOC4338718, LOC4338760, LOC4338784, LOC4338825, LOC4338913,
LOC4338974, LOC4339000, LOC4339148, LOC4339159, LOC4339162, LOC4339185, LOC4339206, LOC4339246, LOC4339297, LOC4339313, LOC4339414, LOC4339415, LOC4339468, LOC4339487, LOC4339507, LOC4339537, LOC4339538, LOC4339539, LOC4339546, LOC4339550, LOC4339570, LOC4339582, LOC4339600, LOC4339625, LOC4339634,
LOC4339641, LOC4339713, LOC4339800, LOC4339823, LOC4339843, LOC4339986, LOC4340001, LOC4340032, LOC4340058, LOC4340109, LOC4340131, LOC4340161, LOC4340192, LOC4340203, LOC4340349, LOC4340353, LOC4340389, LOC4340394, LOC4340485, LOC4340508, LOC4340679, LOC4340712, LOC4340741, LOC4340748, LOC4340833,
LOC4340836, LOC4340887, LOC4340910, LOC4340926, LOC4340945, LOC4340984, LOC4341008, LOC4341010, LOC4341031, LOC4341168, LOC4341201, LOC4341247, LOC4341259, LOC4341261, LOC4341262, LOC4341354, LOC4341409, LOC4341445, LOC4341450, LOC4341653, LOC4341722, LOC4341767, LOC4341851, LOC4341869, LOC4341906,
LOC4341937, LOC4341996, LOC4342025, LOC4342046, LOC4342198, LOC4342205, LOC4342292, LOC4342306, LOC4342318, LOC4342407, LOC4342416, LOC4342427, LOC4342430, LOC4342542, LOC4342563, LOC4342575, LOC4342748, LOC4342769, LOC4342793, LOC4342843, LOC4342961, LOC4342992, LOC4342995, LOC4343020, LOC4343049,
LOC4343124, LOC4343208, LOC4343215, LOC4343267, LOC4343309, LOC4343356, LOC4343446, LOC4343461, LOC4343521, LOC4343611, LOC4343612, LOC4343625, LOC4343645, LOC4343679, LOC4343728, LOC4343738, LOC4343758, LOC4343819, LOC4343835, LOC4343836, LOC4343839, LOC4343842, LOC4343909, LOC4343921, LOC4343937,
LOC4343945, LOC4343946, LOC4344001, LOC4344056, LOC4344088, LOC4344113, LOC4344233, LOC4344241, LOC4344253, LOC4344260, LOC4344508, LOC4344519, LOC4344526, LOC4344541, LOC4344544, LOC4344567, LOC4344583, LOC4344612, LOC4344632, LOC4344865, LOC4344924, LOC4344999, LOC4345106, LOC4345271, LOC4345281,
LOC4345338, LOC4345386, LOC4345497, LOC4345679, LOC4345705, LOC4345760, LOC4345801, LOC4345825, LOC4345833, LOC4345841, LOC4345901, LOC4345938, LOC4345976, LOC4345982, LOC4346235, LOC4346389, LOC4346394, LOC4346429, LOC4346430, LOC4346476, LOC4346540, LOC4346640, LOC4346658, LOC4346768, LOC4346843,
LOC4346868, LOC4346869, LOC4346875, LOC4346925, LOC4346940, LOC4346975, LOC4347111, LOC4347181, LOC4347230, LOC4347231, LOC4347313, LOC4347400, LOC4347402, LOC4347422, LOC4347488, LOC4347489, LOC4347522, LOC4347556, LOC4347610, LOC4347658, LOC4347669, LOC4347681, LOC4347712, LOC4347727, LOC4347736,
LOC4347740, LOC4347748, LOC4347773, LOC4347829, LOC4347846, LOC4347871, LOC4347950, LOC4347954, LOC4347975, LOC4348103, LOC4348136, LOC4348152, LOC4348176, LOC4348204, LOC4348377, LOC4348474, LOC4348524, LOC4348590, LOC4348638, LOC4348656, LOC4348736, LOC4348740, LOC4348744, LOC4348751, LOC4348773,
LOC4348808, LOC4348947, LOC4349053, LOC4349143, LOC4349222, LOC4349282, LOC4349286, LOC4349324, LOC4349341, LOC4349403, LOC4349455, LOC4349497, LOC4349501, LOC4349541, LOC4349544, LOC4349607, LOC4349656, LOC4349717, LOC4349725, LOC4349775, LOC4349778, LOC4349787, LOC4349811, LOC4349885, LOC4349889,
LOC4349999, LOC4350132, LOC4350197, LOC4350199, LOC4350276, LOC4350404, LOC4350527, LOC4350713, LOC4350717, LOC4350744, LOC4350782, LOC4350861, LOC4350906, LOC4350923, LOC4350940, LOC4351098, LOC4351100, LOC4351208, LOC4351209, LOC4351264, LOC4351299, LOC4351346, LOC4351351, LOC4351421, LOC4351509,
LOC4351539, LOC4351584, LOC4351585, LOC4351604, LOC4351621, LOC4351728, LOC4351881, LOC4352005, LOC4352048, LOC4352073, LOC4352231, LOC4352300, LOC4352303, LOC4352397, LOC4352405, LOC4352458, LOC4352514, LOC4352581, LOC4352674, LOC4352740, LOC4352760, LOC4352796, LOC4352799, LOC4352803, LOC4352816,
LOC4352823, LOC4352904, LOC9266325, LOC9266373, LOC9266717, LOC9266916, LOC9266985, LOC9267037, LOC9267147, LOC9267154, LOC9267485, LOC9267514, LOC9267555, LOC9267782, LOC9268125, LOC9268363, LOC9268455, LOC9268670, LOC9269043, LOC9269178, LOC9269365, LOC9269413, LOC9269432, LOC9269489, LOC9269553,
LOC9269659, LOC9269796, LOC9269894, LOC9270828, LOC9270850, LOC9271005, LOC9271082, LOC9271482, LOC9271620, LOC9271714, LOC9271722, LOC9272350, LOC_Os01g11830, LOC_Os01g61820, LOC_Os02g03080, LOC_Os02g32670, LOC_Os02g55170, LOC_Os03g08060, LOC_Os03g23909, LOC_Os03g23929, LOC_Os03g25320, LOC_Os03g25360, LOC_Os03g59750, LOC_Os04g39444, LOC_Os04g49790,
LOC_Os04g52354, LOC_Os05g35780, LOC_Os05g46770, LOC_Os07g01400, LOC_Os07g01420, LOC_Os07g03740, LOC_Os07g05350, LOC_Os07g07654, LOC_Os08g30884, LOC_Os08g42170, LOC_Os09g01580, LOC_Os09g30438, LOC_Os09g30439, LOC_Os10g31710, LOC_Os10g32760, LOC_Os11g24700, LRK3, miR159a, NINJA4, NSHB4, OJ1634_B10.117, Os01g0730600, Os01g0774100, Os02g0147300, Os02g0742800,
Os02g0762200, Os03g0116600, Os03g0144300, Os03g0281466, Os03g0401900, Os03g0716400, Os03g0755625, Os04g0174800, Os04g0422700, Os04g0568300, Os04g0659200, Os04g0670150, Os05g0121800, Os05g0328000, Os05g0495300, Os06g0139150, Os07g0203300, Os08g0106100, Os08g0468300, Os09g0483400, Os09g0556300, Os11g0107600, Os11g0226700, Os11g0676500, Os12g0114000,
Os12g0597600, Os9bglu29, OsBURP07, OsFbox532, OsFH7, OsGSTU30, OSJNBb0021O11.27, OSJNOa273B05.4-1, PSK1, rig, RPL3B, RPL7A-1, wsl8
